PD158155
Homo sapiens, Probes & Drugs

Targets (4):
- CYP1A1 (cytochrome P450 family 1 subfamily A member 1): cellular pActivity 5.86
- CYP1A2 (cytochrome P450 family 1 subfamily A member 2): cellular pActivity 6.08
- CYP1B1 (cytochrome P450 family 1 subfamily B member 1): cellular pActivity 5.6
- OPRD1 (opioid receptor delta 1): cellular pActivity 5.51
